microRNA set: Azin1
Species: Mus musculus
Database: miEAA, miRTarBase mature

microRNAs (6):
- mmu-miR-181a-5p
- mmu-miR-297a-5p
- mmu-miR-30e-5p
- mmu-miR-340-5p
- mmu-miR-362-5p
- mmu-miR-7b-5p
